Organism: Homo sapiens
Source: ChEA3 tissue library, endocrine glands
Content: genes co-expressed with the factor in samples of this tissue

Co-expressed genes (300):
H4C14, SLC19A2, RP11-225N10.3, RAD17P2, RP4-814D15.1, AHR, ARRDC3, H2AC11, H2AC16, PTAR1, RBM15, RP11-272L13.4, RALGAPA1P1, RP11-406H23.5, MMP16, H1-4, ZNF441, CRYZP1, DYRK3, ZNF627, PPP1R12A, MKLN1, ARRDC4, H4C4, DUTP2,
H2AC15, PHB1P12, RAB8B, GNG12, TIPARP, NCR3LG1, HBP1, CTBP2P8, CLDND1, RP11-114M5.1, SRPK2, RP11-235P11.1, MAGEA1, SUCLA2P2, FAM111B, H2BC17, VMA21, CXADR, MFAP3, PDHA1P1, HNRNPA1P29, RP3-407E4.4, RP11-272L13.2, TAS2R18P, FERMT2,
OCLM, ZNF805, H2BP1, PTGS2, MAGEA12, REV3L, RCOR1, PPP1R3C, ZBTB34, MYH13, NUP153, GPR3, CHD1, RAB9BP1, ZBTB11, ZNF398, RBL1, NPAT, KLF10, NUFIP2, RP11-673D15.9, KCTD7, RP11-403B2.10, CELF1, TYRO3P,
H4C8, H3C3, ADAM17, H3C1, RP11-30H9.1, H2AC20, ZNF887P, SOCS4, SHOX2, ARL5B, H2AC18, KLHL11, EGFL6, MRPS18BP2, H3C7, KRT18P54, RP11-74D7.1, RP11-393I2.2, LIN7C, MTND4P32, EPHA5, PWWP2A, ELL, RP11-18B3.2, RBM24,
RPL23AP30, DSCR4, EFL1P2, MAGEA9B, RBM27, NAMPTP1, SGPP1, NUP58, RP1-224A6.8, EREG, RLIM, GCNT1P2, ZNF700, RP11-673E1.3, MAGEC2, TXNDC16, NF1P4, ARHGAP5, CKS1BP3, RP11-160A9.3, RASAL2, HMGB1P14, HNRNPA1P68, PDE12, RP11-959I15.1,
RPRD1B, AC073091.2, H3C15, H3C14, TET1P1, AC092641.2, ARF1P3, CTDSPL2, ZNF367, LCORL, MBNL1, H2AC14, RP11-39C10.1, CXCL2, HACD2, CCNT1, DTL, ATAD2, AGFG1, TAS2R50, RP11-575G13.2, ATP6V1B2, RP11-498E11.2, H2AC21, RPSAP13,
MDFIC, H2BC5, PANK3, LIN54, PTBP3, AMD1, MAGEA3, EZH2, H3C10, RP11-157K17.5, ZNF184, RRN3, H2AC7, H2AC17, FEM1C, CLCN5, H2AC13, MTCYBP32, RPS6KA3, ZNF146, KPNA4, H2BC9, CTD-2006C1.10, AC023128.2, CCNH,
KCTD4, DBF4P1, CTAGE14P, GPNMB, RLF, RP11-560A7.1, UHRF2, LAMP2, ADAM20, MAPK6P3, RP11-1174L13.2, B3GNT5, COX6A1P2, RP11-63K6.1, NAMPT, RFPL4AP3, RP11-59E19.3, YES1, MCM7, CD70, IFRD1, RP11-606P2.1, SLC39A14, MAGEA2B, GEM,
AP1S2, FERP1, CTD-2540L5.9, PAICSP1, SRFBP1, RP11-1070B7.2, SLK, MTND5P26, KRT12, FBXO32, AKAP9, OBP2A, RYKP1, OTOGL, RPL21P121, PI4K2A, ZNF35, PPP1R15B, PCDH20, FRYL, RP11-259G18.2, MARCKS, VAPA, MTPN, LBP,
USP36, GNA13, GNAT3, ATP6V1A, SDCBP, YWHAG, AC018463.4, SPMIP2, RP5-916O11.3, RP11-173G21.1, ZNF433, AC002075.3, NFIL3, PCSK1, RP11-390P2.2, SPAG9, MAGEA2, LEMD3, TMPRSS15, GAS2L3, TATDN1P1, RP11-1070B7.3, EIF4EP1, OR2L1P, ZNF800,
H2AC6, CBX5P1, DDX18P1, ZBTB6, TMEM38B, PVR, XRCC2, ZNF695, ZSWIM6, SEMA3C, HIF1A, ZNF44, CBL, C4orf46, RRAGD, AC011242.5, RP11-451F14.1, CFHR3, SEPTIN7P6, MTATP6P19, MTCO2P19, H4C3, LTN1, DPY19L2P3, SMURF1,
CTD-2269E23.2, SCML1, FOXN2, SPIRE1, SMCHD1, TNPO1, ZBED6, CTB-152G17.5, USP37, OR52E6, TTI1, H2AC4, VPS18, H2BC4, H2BC12L, FANCB, TAS2R20, LPIN2, KBTBD11-OT1, ANKRD17, MARK2P8, POU5F1P5, CTD-2522E6.4, TSPAN8, GAPVD1

Transcription factor: ZBTB10 (zinc finger and BTB domain containing 10)
